Organism: Arabidopsis thaliana
Source: Gene Ontology annotations
Aspect: biological process
Evidence codes: IEP expression pattern; TAS traceable author statement

Genes annotated directly (2):
- CYSC1 (cysteine synthase C1): acts upstream of or within, TAS PMID:10889265
- NIT4 (nitrilase 4): acts upstream of or within, IEP PMID:11060302

Further genes annotated to more specific terms (1):
AT1G73050

GO term: cyanide metabolic process
The chemical reactions and pathways involving cyanide, NC-, the anion of hydrocyanic acid. Cyanide is a potent inhibitor of respiration, reacting with the ferric form of cytochrome aa3 and thus blocking the electron transport chain.
Identifier: GO:0019499
Synonyms: cyanide metabolism
Parent terms: is a metabolic process
Child terms with annotated genes: cyanide catabolic process (1); cyanide biosynthetic process (1)
